Phenotype: decreased cell growth
Species: Schizosaccharomyces pombe
Database: PomBase single-locus phenotype annotations
Description: A cellular process phenotype in which cell growth is decreased. Cell growth is the irreversible increase in size over time by accretion and biosynthetic production of matter similar to that already present.
Identifier: FYPO:0004075
Synonyms: reduced cell growth
Parent terms: is a abnormal cell growth
Child terms with annotated genes: decreased vegetative cell growth (9)

Genes whose perturbation gives this phenotype (1):
- map2 (P-factor pheromone Map2): map2+ (wild_type, Overexpression, microscopy) PMID:9034336

Further genes annotated to more specific terms (9):
lsd2, ubc11, rga4, rho4, cdc42, ecl1, pma1, mtf2, cul4
